Organism: Homo sapiens
Source: Enrichr library PFOCR Pathways 2023
Set type: genes read from a pathway figure of a published paper
Resource: https://pfocr.wikipathways.org/

Genes (13):
MAK, PI3, ACE2, IRF3, RAC1, PLP2, ITK, GRB2, LCK, SARS1, HCK, SRC, CAT

Set: PMC7980187 F9
Study: PMC7980187
